Organism: Bos taurus
Source: Gene Ontology annotations
Aspect: biological process
Evidence codes: ISS sequence or structural similarity

Genes annotated directly: involved in, ISS (4):
ACTA1, ACTA2, ACTC1, ACTG2

GO term: mesenchyme migration
The process in which the population of cells that make up a mesenchyme undergo directed movement.
Identifier: GO:0090131
Parent terms: is a tissue migration; part of mesenchyme morphogenesis
